Organism: Homo sapiens
Source: Harmonizome dataset GeneRIF Biological Term Annotations
Set type: biological term
Association: gene-biological term associations from literature-supported statements describing functions of genes
Measurement: association by literature curation

Genes (8):
- IL4 (interleukin 4)
- IL13 (interleukin 13)
- TNF (tumor necrosis factor)
- CFLAR (CASP8 and FADD like apoptosis regulator)
- IFNG (interferon gamma)
- SLC1A3 (solute carrier family 1 member 3)
- CASP3 (caspase 3)
- CDH1 (cadherin 1)

Set: spongiosis
